Gene list: PMC8020906 F5
Species: Homo sapiens
Database: Enrichr library PFOCR Pathways 2023
Study: PMC8020906
Set type: genes read from a pathway figure of a published paper
Resource: https://pfocr.wikipathways.org/

Genes (10):
PLP2, ULK1, GYS1, PTEN, OGT, RHEB, PDK1, TSC1, GYS2, TSC2
